Z4.aaap
Caenorhabditis elegans, WormBase anatomy annotations

Post-embryonic cell of pedigree Z4.aaap.

Identifier: WBbt:0007700
Parent terms: is a post-embryonic cell

Genes expressed here (1):
- lin-12 (lin-12/Notch intracellular domain): uncertain, WBPaper00002277
